# csn-5

Organism: Caenorhabditis elegans
Source: WormEnrichr library PPI Hubs BioGRID 2018
Set type: interaction partners of the named gene

Genes (39):
apc-11, bir-1, cif-1, csn-1, csn-2, csn-3, csn-4, csn-5, csn-6, cul-3, dnc-2, erh-1, F42A6.6, hda-11, iff-1, ikb-1, K06H7.1, klc-2, lag-1, lec-1, lin-37, lis-1, mdf-2, mel-28, mig-15,
mpk-1, npp-1, npp-19, npp-20, npp-22, npp-4, pmk-1, pmk-2, rps-15, sma-2, spd-5, sta-1, tdpt-1, valv-1
